GO term: limbic system development
Species: Macaca mulatta
Database: Gene Ontology annotations
Description: The progression of the limbic system over time from its initial formation until its mature state. The limbic system is a collection of structures in the brain involved in emotion, motivation and emotional aspects of memory.
Identifier: GO:0021761
Parent terms: is a system development; is a animal gross anatomical part developmental process; part of forebrain development
Child terms with annotated genes: hippocampus development (17); mammillary body development (1); hypothalamus development (12)
Aspect: biological process
Evidence codes: IEA electronic annotation

Genes annotated directly (1):
- CNTNAP2 (contactin associated protein 2): involved in, IEA

Further genes annotated to more specific terms (27):
- BLOC1S6 (biogenesis of lysosomal organelles complex 1 subunit 6)
- CTNNB1 (catenin beta 1)
- FOXB1 (forkhead box B1)
- FXR1 (FMR1 autosomal homolog 1)
- GSK3B (glycogen synthase kinase 3 beta)
- KCNA1 (potassium voltage-gated channel subfamily A member 1)
- KIF14 (kinesin family member 14)
- MDK (midkine)
- NDNF (neuron derived neurotrophic factor)
- NEUROD1 (neuronal differentiation 1)
- NKX2-1 (NK2 homeobox 1)
- NKX2-6 (NK2 homeobox 6)
- NRP2 (neuropilin 2)
- OGDH (oxoglutarate dehydrogenase)
- PLXNA1 (plexin A1)
- PLXNA3 (plexin A3)
- PROX1 (prospero homeobox 1)
- RAB3GAP1 (RAB3 GTPase activating protein catalytic subunit 1)
- RELN (reelin)
- SCT (secretin)
- SEMA3E (semaphorin 3E)
- SEMA6B (semaphorin 6B)
- TMEM108 (transmembrane protein 108)
- TSKU (tsukushi, small leucine rich proteoglycan)
- TUBA4A (tubulin alpha 4a)
- UQCRQ (ubiquinol-cytochrome c reductase complex III subunit VII)
- ZIC3 (Zic family member 3)
